# coccidioidomycosis

Organism: Mus musculus
Source: Alliance of Genome Resources disease annotations
Evidence codes: IEA electronic annotation

A primary systemic mycosis that results in systemic fungal infection, has material basis in Coccidioides immitis, transmitted by airborne spores and has symptom conjunctivitis, has symptom arthritis, has symptom chest pain and results in formation of skin nodules.

Associated genes (1):
- Mbl2 (mannose-binding lectin (protein C) 2): marker via orthology, IEA based on MBL2 (Hsa)

Identifier: DOID:13450
Synonyms: Coccidioides immitis Infection; Coccidioides immitis infections; Coccidioidomycoses; primary extrapulmonary coccidioidomycosis; San Joaquin Valley Fever; Valley Fever
Parent terms: is a primary systemic mycosis
